# LUCAT1 (lung cancer associated transcript 1)

Organism: Homo sapiens
Source: LncTarD

Positively regulated targets (19):
- ABCB1 (ATP binding cassette subfamily B member 1): Osteosarcoma, ceRNA(miR-200c), chemoresistance(+);cell proliferation(+);cell invasion(+); PMID 29170124
- AKT1 (AKT serine/threonine kinase 1): Clear cell renal cell carcinoma, cell proliferation(+);cell invasion(+); Pancreatic cancer, phosphorylation, AKT signaling pathway(+);MAPK signaling pathway(+);cell cycle(+); PMID 30032137, 33577028
- CCND1 (cyclin D1): Pancreatic cancer, AKT signaling pathway(+);MAPK signaling pathway(+);cell cycle(+); PMID 33577028
- CDK4 (cyclin dependent kinase 4): Pancreatic cancer, AKT signaling pathway(+);MAPK signaling pathway(+);cell cycle(+); PMID 33577028
- DNMT1 (DNA methyltransferase 1): Esophagus squamous cell carcinoma, protein stability, tumorigenesis(+); Papillary thyroid carcinoma, cell proliferation(+);apoptosis process(-); PMID 29247823, 30223861, 31591432
- EZH2 (enhancer of zeste 2 polycomb repressive complex 2 subunit): Non-small cell lung cancer, interact with protein, cell proliferation(+); Papillary thyroid carcinoma, cell proliferation(+);apoptosis process(-); PMID 28423699, 31591432
- GSK3B (glycogen synthase kinase 3 beta): Clear cell renal cell carcinoma, cell proliferation(+);cell invasion(+); PMID 30032137
- HDAC1 (histone deacetylase 1): Papillary thyroid carcinoma, cell proliferation(+);apoptosis process(-); PMID 31591432
- HOXA13 (homeobox A13): Chronic heart failure, ceRNA(miR-612), prognosis;cell proliferation(+);apoptosis process(-); PMID 31957853
- KLF6 (KLF transcription factor 6): Breast cancer, ceRNA(miR-181a-5p), cell proliferation(+);cell invasion(+); PMID 32998707
- MAPK: Pancreatic cancer, phosphorylation, AKT signaling pathway(+);MAPK signaling pathway(+);cell cycle(+); PMID 33577028
- MYRF (myelin regulatory factor): Thoracoabdominal aorta aneurysm, ceRNA(miR-199a-5p), cell proliferation(+);apoptosis process(+); PMID 31769911
- NRF2: Papillary thyroid carcinoma, cell proliferation(+);apoptosis process(-); PMID 31591432
- SOX2 (SRY-box transcription factor 2): Breast cancer, ceRNA(miR-7-5p), cell proliferation(+);cell invasion(+);cell migration(+); PMID 31635802
- STAT3 (signal transducer and activator of transcription 3): Hepatoblastoma, ceRNA(miR-301b), cell proliferation(+);cell migration(+);cell invasion(+); PMID 30479162
- TCF7L2 (transcription factor 7 like 2): Breast cancer, ceRNA(miR-5582-3p), cell growth(+);WNT/beta-catenin signaling pathway(+);cell stemness(+); PMID 31300015
- ULK1 (unc-51 like autophagy activating kinase 1): Non-small cell lung cancer, ceRNA(miR-514a-3p), cell viability(+);cell migration(+);cell autophagy(+);apoptosis process(+); PMID 32945379
- YWHAZ (tyrosine 3-monooxygenase/tryptophan 5-monooxygenase activation protein zeta): Gastric cancer, ceRNA(miR-134-5p), cell proliferation(+);cell invasion(+); PMID 31545227
- ZEB1 (zinc finger E-box binding homeobox 1): Renal fibrosis, ceRNA(miR-199a-5p), epithelial to mesenchymal transition(+); PMID 33426083

Negatively regulated targets (12):
- miR-199a-5p: Ovarian cancer, cell proliferation(+);apoptosis process(-); PMID 32141534
- BAX (BCL2 associated X, apoptosis regulator): Papillary thyroid carcinoma, cell proliferation(+);apoptosis process(-); PMID 31591432
- MIR539 (microRNA 539): Pancreatic ductal adenocarcinoma, sponge, cell proliferation(+);cell migration(+); PMID 31789465
- TP53 (tumor protein p53): Papillary thyroid carcinoma, cell proliferation(+);apoptosis process(-); PMID 31591432
- miR-181a: Cervical cancer, sponge, cell proliferation(+);colony formation(+);cell migration(+);cell invasion(+);epithelial to mesenchymal transition(+); PMID 30831032
- CDKN1C (cyclin dependent kinase inhibitor 1C): Non-small cell lung cancer, histone modification, cell proliferation(+);cell growth(+);apoptosis process(-); Papillary thyroid carcinoma, cell proliferation(+);apoptosis process(-); PMID 28423699, 31591432
- UBA52 (ubiquitin A-52 residue ribosomal protein fusion product 1): Colorectal cancer, transcriptional regulation, cell proliferation(+);apoptosis process(+);cell migration(+);cell invasion(+);chemoresistance(+);RPL40/MDM2/p53 signaling pathway(+); PMID 30690837
- miR-181a-5p: Chronic obstructive pulmonary disease, sponge, cell proliferation(+);apoptosis process(+);WNT/beta-catenin signaling pathway(+); PMID 34125980
- CDKN1A (cyclin dependent kinase inhibitor 1A): Non-small cell lung cancer, histone modification, cell proliferation(+);cell growth(+);apoptosis process(-); Papillary thyroid carcinoma, cell proliferation(+);apoptosis process(-); PMID 28423699, 31591432
- ANXA2 (annexin A2): Hepatocellular carcinoma, phosphorylation, cell proliferation(+);cell migration(+); PMID 30588744
- miR-199b-5p: Cervical cancer, cancer progression(+); PMID 32207530
- MIR5702 (microRNA 5702): Triple-negative breast cancer, sponge, cell proliferation(+);cell cycle(+);cell migration(+);epithelial to mesenchymal transition(+);apoptosis process(-); PMID 31399501
